GO term: negative regulation of hair cycle
Species: Macaca mulatta
Database: Gene Ontology annotations
Description: Any process that stops, prevents, or reduces the frequency, rate or extent of the cyclical phases of growth (anagen), regression (catagen), quiescence (telogen), and shedding (exogen) in the life of a hair.
Identifier: GO:0042636
Synonyms: down regulation of hair cycle; down-regulation of hair cycle; downregulation of hair cycle
Parent terms: is a regulation of hair cycle; is a negative regulation of multicellular organismal process
Regulates: negatively regulates hair cycle
Aspect: biological process
Evidence codes: IEA electronic annotation

Genes annotated directly (1):
- TRPV3 (transient receptor potential cation channel subfamily V member 3): involved in, IEA
